GSK479719A
Homo sapiens, Probes & Drugs

Targets (10):
- CYP2C9 (cytochrome P450 family 2 subfamily C member 9): biochemical pActivity 7.0
- DYNC1LI1 (dynein cytoplasmic 1 light intermediate chain 1): inhibitor; biochemical pActivity 5.81
- GALK1 (galactokinase 1): inhibitor; biochemical pActivity 6.01
- MAP3K1 (mitogen-activated protein kinase kinase kinase 1): inhibitor; biochemical pActivity 7.04
- MAP4K5 (mitogen-activated protein kinase kinase kinase kinase 5): inhibitor; biochemical pActivity 5.64
- NUAK2 (NUAK family kinase 2): inhibitor; biochemical pActivity 5.94
- PLK1 (polo like kinase 1): inhibitor; biochemical pActivity 7.32
- PLK3 (polo like kinase 3): biochemical pActivity 8.0
- SLK (STE20 like kinase): inhibitor; biochemical pActivity 6.29
- STK10 (serine/threonine kinase 10): inhibitor; biochemical pActivity 6.85
